microRNA: rno-miR-3558-5p
Species: Rattus norvegicus
Database: miRDB v6.0
Method: targets predicted by MirTarget, scored from 50 to 100; a score above 80 is most likely real

Predicted targets, score 80 to 90 (58):
- Acod1 (aconitate decarboxylase 1)
- Ahr (aryl hydrocarbon receptor)
- Arfgef1 (ARF guanine nucleotide exchange factor 1)
- Arid4a (AT-rich interaction domain 4A)
- Bnc1 (basonuclin zinc finger protein 1)
- C2h5orf22 (similar to human chromosome 5 open reading frame 22)
- Cnih2 (cornichon family AMPA receptor auxiliary protein 2)
- Dmp1 (dentin matrix acidic phosphoprotein 1)
- Elac1 (elaC ribonuclease Z 1)
- Erp44 (endoplasmic reticulum protein 44)
- Ezr (ezrin)
- Fam91a1 (family with sequence similarity 91, member A1)
- Fam98a (family with sequence similarity 98, member A)
- Fbxo11 (F-box protein 11)
- Fchsd2 (FCH and double SH3 domains 2)
- Fut4 (fucosyltransferase 4)
- Gls (glutaminase)
- Gpatch4 (G patch domain containing 4)
- Grik5 (glutamate ionotropic receptor kainate type subunit 5)
- Gulp1 (GULP PTB domain containing engulfment adaptor 1)
- Hdx (highly divergent homeobox)
- Hey2 (hes-related family bHLH transcription factor with YRPW motif 2)
- Hif1a (hypoxia inducible factor 1 subunit alpha)
- Hsd11b1 (hydroxysteroid 11-beta dehydrogenase 1)
- Il18 (interleukin 18)
- Itgb5 (integrin subunit beta 5)
- Khdrbs3 (KH RNA binding domain containing, signal transduction associated 3)
- Mgat4c (MGAT4 family, member C)
- Mnda (myeloid cell nuclear differentiation antigen)
- Msl3 (MSL complex subunit 3)
- Neurod6 (neuronal differentiation 6)
- Osbp2 (oxysterol binding protein 2)
- Pdia6 (protein disulfide isomerase family A, member 6)
- Pex12 (peroxisomal biogenesis factor 12)
- Pgam5 (PGAM family member 5, mitochondrial serine/threonine protein phosphatase)
- Polr1h (RNA polymerase I subunit H)
- Ppp6r3 (protein phosphatase 6, regulatory subunit 3)
- Prkci (protein kinase C, iota)
- Prss3bl1 (protease, serine, 3B like 1)
- Pth2r (parathyroid hormone 2 receptor)
- Ptpn4 (protein tyrosine phosphatase, non-receptor type 4)
- Rai14 (retinoic acid induced 14)
- Rbm18 (RNA binding motif protein 18)
- Rttn (rotatin)
- Rwdd4 (RWD domain containing 4)
- Sidt2 (SID1 transmembrane family, member 2)
- Slc6a1 (solute carrier family 6 member 1)
- Slit2 (slit guidance ligand 2)
- Tmem135 (transmembrane protein 135)
- Tmem52b (transmembrane protein 52B)
- Tmem59 (transmembrane protein 59)
- Tmtc4 (transmembrane O-mannosyltransferase targeting cadherins 4)
- Utp11 (UTP11, small subunit processome component)
- Vkorc1 (vitamin K epoxide reductase complex, subunit 1)
- Wasf1 (WASP family member 1)
- Zbtb6 (zinc finger and BTB domain containing 6)
- Zcchc2 (zinc finger CCHC-type containing 2)
- Zfp451 (zinc finger protein 451)

Predicted targets, score 90 to 100 (18):
Crispld2, Cdh11, Nsrp1, Smarca1, Cebpb, Ebf2, Cenpw, Man1c1, Gramd2b, Ythdf1, C2h1orf52, Serinc5, Lamc1, Dpyd, Syf2, Gmcl1, Slitrk6, Dscaml1

Transcript models since retired from RefSeq, score 80 or more (1):
- NM_001107005
